# 'de novo' NAD+ biosynthetic process from L-tryptophan

Organism: Gallus gallus
Source: Gene Ontology annotations
Aspect: biological process
Evidence codes: IBA biological aspect of ancestor; IEA electronic annotation; ISS sequence or structural similarity

The chemical reactions and pathways resulting in the formation of nicotinamide adenine dinucleotide (NAD+), beginning with the catabolism of L-tryptophan into the precursor quinolinate. NAD+ is a coenzyme that interconverts with its reduced form, NADH, in many redox and catabolic reactions.

Genes annotated directly (3):
- HAAO (3-hydroxyanthranilate 3,4-dioxygenase): involved in, IBA; IEA
- IDO2 (indoleamine 2,3-dioxygenase 2): involved in, IBA
- NADSYN1 (NAD synthetase 1): involved in, IBA; IEA; ISS

Genes annotated directly: involved in, IEA (4):
- KMO (kynurenine 3-monooxygenase)
- AFMID (arylformamidase)
- KYNU (kynureninase)
- NMNAT2 (nicotinamide nucleotide adenylyltransferase 2)

Identifier: GO:0034354
Synonyms: 'de novo' NAD biosynthetic process from L-tryptophan
Parent terms: is a aromatic amino acid metabolic process; is a NAD+ biosynthetic process; is a indole-containing compound metabolic process; is a proteinogenic amino acid metabolic process
